GO term: regulation of transforming growth factor beta receptor signaling pathway
Species: Bos taurus
Database: Gene Ontology annotations
Description: Any process that modulates the frequency, rate or extent of activity of any TGF-beta receptor signaling pathway.
Identifier: GO:0017015
Synonyms: regulation of TGF-beta receptor signaling pathway; regulation of TGFbeta receptor signaling pathway; regulation of transforming growth factor beta receptor signalling pathway
Parent terms: is a regulation of transmembrane receptor protein serine/threonine kinase signaling pathway; is a regulation of cellular response to transforming growth factor beta stimulus
Regulates: regulates transforming growth factor beta receptor signaling pathway
Child terms with annotated genes: positive regulation of transforming growth factor beta receptor signaling pathway (22); negative regulation of transforming growth factor beta receptor signaling pathway (33)
Aspect: biological process
Evidence codes: IBA biological aspect of ancestor; IEA electronic annotation

Genes annotated directly (1):
- A0A3Q1MWG2: involved in, IBA

Genes annotated directly: involved in, IEA (7):
ENG, LATS1, LATS2, SMAD2, SMAD7, TRIM33, ZNF703

Further genes annotated to more specific terms (54):
ADAM17, ADAMTSL2, ADISSP, ASPN, BAMBI, BCL9L, CD109, CDKN1C, CDKN2B, CIDEA, CILP, CITED2, CREBBP, EMILIN1, EP300, FBN2, FERMT1, FLCN, GDF15, GIPC1, HIPK2, HSP90AB1, HTRA3, IL17RD, LDLRAD4,
LEMD3, LRG1, MYOCD, NRROS, PDPK1, PMEPA1, PRDM16, SDCBP, SIRT1, SKI, SKIL, SKOR2, SNW1, SPRED1, SPRED2, SPRY1, SPRY2, STK11, STRAP, TGFB1I1, THBS1, TSC22D1, TWSG1, USP15, VASN,
VEPH1, WFIKKN2, ZEB2, ZNF451
